Organism: Staphylococcus aureus USA300
Source: iModulonDB, dataset staph_precise165
Method: independent component analysis of an RNA expression compendium
Expression variance explained: 0.26%

Member genes:
- vraG (USA300HOU_RS03580): ABC transporter permease [Defense mechanisms]
- USA300HOU_RS04610: hypothetical protein
- USA300HOU_RS04615: hypothetical protein
- dltA (USA300HOU_RS04620): D-alanine--poly(phosphoribitol) ligase [Coenzyme transport and metabolism]
- dltB (USA300HOU_RS04625): D-alanyl-lipoteichoic acid biosynthesis protein DltB [Cell wall/membrane/envelope biogenesis]
- dltC (USA300HOU_RS04630): D-alanine--poly(phosphoribitol) ligase subunit 2 [Cell wall/membrane/envelope biogenesis]
- dltD (USA300HOU_RS04635): D-alanyl-lipoteichoic acid biosynthesis protein DltD [Cell wall/membrane/envelope biogenesis]

iModulon: LTA iModulon
Function: Cellular Processes
Category: regulatory
